presynapse assembly
Bos taurus, Gene Ontology annotations

The aggregation, arrangement and bonding together of a set of components to form a presynapse.

Identifier: GO:0099054
Synonyms: presynapse biogenesis; presynaptic terminal assembly
Parent terms: is a cellular component assembly; is a presynapse organization; part of synapse assembly
Child terms with annotated genes: presynaptic membrane assembly (3); presynaptic active zone assembly (1)
Aspect: biological process
Evidence codes: IEA electronic annotation

Genes annotated directly (3):
- CNTN5 (contactin 5): involved in, IEA
- PTPRD (protein tyrosine phosphatase receptor type D): involved in, IEA
- DVL1 (dishevelled segment polarity protein 1): involved in, IEA

Further genes annotated to more specific terms (4):
- LRP4 (LDL receptor related protein 4)
- NLGN2 (neuroligin 2)
- NLGN3 (neuroligin 3)
- PCLO (piccolo presynaptic cytomatrix protein)
